Organism: Drosophila melanogaster
Source: Gene Ontology annotations
Aspect: biological process
Evidence codes: IBA biological aspect of ancestor; IMP mutant phenotype

Genes annotated directly (1):
- pn (prune): involved in, IMP PMID:25648146

Genes annotated directly: involved in, IBA (6):
dnc, Pde11, Pde1c, Pde6, Pde8, Pde9

GO term: negative regulation of cAMP/PKA signal transduction
Any process that stops, prevents or reduces the frequency, rate or extent of cAMP/PKA signal transduction.
Identifier: GO:0141162
Synonyms: negative regulation of cAMP/PKA signaling
Parent terms: is a regulation of cAMP/PKA signal transduction; is a negative regulation of intracellular signal transduction
Regulates: negatively regulates cAMP/PKA signal transduction
